Proguanil hydrochloride
Homo sapiens, DSigDB

Evidence: text mining of abstracts

Genes named with it (1):
- CYP2C8 (cytochrome P450 family 2 subfamily C member 8): PMID 20831548, 19961932, 20162308, 20162308, 24519754, 21093571
